Pelodryas splendida: curated Gene Ontology annotations
Source: UniProt-GOA
Evidence codes: EXP inferred from experiment

extracellular region (cellular component, GO:0005576)
- P69033 (Splendipherin): located in, EXP PMID:10601876; located in, EXP PMID:10519546
